Middle East respiratory syndrome
Xenopus tropicalis, Alliance of Genome Resources disease annotations

A Coronavirus infectious disease that is characterized by severe respiratory illness, including fever, cough, and shortness of breath and that has material basis in Middle East respiratory syndrome-related coronavirus (MERS-CoV, Betacoronavirus cameli).

Identifier: DOID:0080642
Synonyms: MERS; MERS (Middle East respiratory syndrome)
Parent terms: is a Coronavirus infectious disease
Evidence codes: IEA electronic annotation

Associated genes (1):
- dpp4 (dipeptidyl-peptidase 4): implicated via orthology, IEA based on DPP4 (Hsa); IEA based on DPP4 (Hsa), Dpp4 (Mmu)
